Phenotype: resistance to chemicals: decreased (protamine A)
Species: Candida albicans SC5314
Database: Candida Genome Database phenotype annotations
Parent terms: is a resistance to chemicals: decreased

Genes whose perturbation gives this phenotype (2):
- VPS51 (Vps51p): null, homozygous diploid, large-scale survey PMID:24363364
- VPS15 (ubiquitin-binding serine/threonine protein kinase): null, homozygous diploid, large-scale survey PMID:24363364
